Organism: Sus scrofa
Source: miEAA, miRBase Seed family mature

microRNAs (2):
ssc-miR-30c-1-3p, ssc-miR-30c-3p

microRNA set: UGGGAGA
